grizzled coat color
Mus musculus, Mouse Genome Informatics, Mammalian Phenotype annotations of single-gene genotypes

amount and distribution of yellow pigment (phaeomelanin) relative to black or brown pigment (eumelanin) is decreased compared to wild-type agouti producing hair that is partly gray or streaked with gray

Identifier: MP:0012017
Synonyms: chinchilla effect; grizzled coat colour
Parent terms: is a abnormal coat/hair pigmentation

Genes whose perturbation gives this phenotype (3):
- Mfsd12 (major facilitator superfamily domain containing 12): Mfsd12<em1Pav>/Mfsd12<em1Pav> PMID:29025994
- Dguok (deoxyguanosine kinase): Dguok<tm1.1Anka>/Dguok<tm1.1Anka> PMID:31127938
- Taco1 (translational activator of mitochondrially encoded cytochrome c oxidase I): Taco1<m1Anu>/Taco1<m1Anu> PMID:27319982
